Organism: Danio rerio
Source: Gene Ontology annotations
Aspect: biological process
Evidence codes: IBA biological aspect of ancestor; IEA electronic annotation; IGI genetic interaction; IMP mutant phenotype; ISS sequence or structural similarity

Genes annotated directly (15):
- dicer1 (dicer 1, ribonuclease III): acts upstream of or within, IMP PMID:25662174
- cxcr5 (chemokine (C-X-C motif) receptor 5): acts upstream of or within, IMP PMID:22824261
- adnpb (activity dependent neuroprotector homeobox b): acts upstream of or within, IMP PMID:32533114
- kdm1a (lysine demethylase 1a): involved in, IEA
- dmbx1a (diencephalon/mesencephalon homeobox 1a): acts upstream of or within, IGI with ZFIN:ZDB-MRPHLNO-100412-1, ZFIN:ZDB-MRPHLNO-101027-2 PMID:20860823; IMP PMID:20860823 | involved in, IEA
- dmbx1b (diencephalon/mesencephalon homeobox 1b): acts upstream of or within, IGI with ZFIN:ZDB-MRPHLNO-100412-1, ZFIN:ZDB-MRPHLNO-101027-2 PMID:20860823; IMP PMID:20860823 | involved in, IEA
- zbtb16a (zinc finger and BTB domain containing 16a): acts upstream of or within, IGI with ZFIN:ZDB-MRPHLNO-100526-1, ZFIN:ZDB-MRPHLNO-100526-2, ZFIN:ZDB-MRPHLNO-100526-3 PMID:20080956
- fxr1 (FMR1 autosomal homolog 1): involved in, ISS
- elavl3 (ELAV like RNA binding protein 3): acts upstream of or within, IMP PMID:22595676
- ythdf2 (YTH N6-methyladenosine RNA binding protein F2): involved in, ISS
- adnpa (activity dependent neuroprotector homeobox a): involved in, IMP PMID:32533114
- gli1 (GLI family zinc finger 1): acts upstream of or within, IGI with ZFIN:ZDB-GENO-980202-1526 PMID:15890329; IMP PMID:18725518
- tanc2b (tetratricopeptide repeat, ankyrin repeat and coiled-coil containing 2b): acts upstream of or within, IGI with ZFIN:ZDB-GENO-250409-1 PMID:36534563
- btbd6a (BTB domain containing 6a): acts upstream of or within, IGI with ZFIN:ZDB-MRPHLNO-100526-1, ZFIN:ZDB-MRPHLNO-100526-2, ZFIN:ZDB-MRPHLNO-100526-3 PMID:20080956; IMP PMID:20080956
- pnx (posterior neuron-specific homeobox): acts upstream of or within, IMP PMID:12642490

Genes annotated directly: involved in, IBA (10):
- ascl1a (achaete-scute family bHLH transcription factor 1a)
- ascl1b (achaete-scute family bHLH transcription factor 1b)
- helt (helt bHLH transcription factor)
- her4.3 (hairy-related 4, tandem duplicate 3)
- her4.4 (hairy-related 4, tandem duplicate 4)
- her8.2 (hairy-related 8.2)
- her8a (hairy-related 8a)
- hey1 (hes related family bHLH transcription factor with YRPW motif 1)
- hey2 (hes related family bHLH transcription factor with YRPW motif 2)
- heyl (hes related family bHLH transcription factor with YRPW motif like)

Further genes annotated to more specific terms (48):
plxnc1, epha4a, swap70b, plxnb1a, znf16l, znf335, slit3, her11, lef1, fgf19, alk, nsmfb, epha4b, neurod4, hdac1, sirt1, atoh7, ctbp2a, stat3, dip2ba, neurod6a, l1cama, prtga, tenm4, spast,
plxnb3, caprin2, neurog1, dhrs12la, obsl1b, neurl1aa, notch1a, sirt2, fgf3, l1camb, shtn1, chd7, dscamb, cdh2, chodl, mxra5a, numbl, med23, metrn, gata3, tncb, jupa, neurl1ab

GO term: regulation of neurogenesis
Any process that modulates the frequency, rate or extent of neurogenesis, the generation of cells in the nervous system.
Identifier: GO:0050767
Parent terms: is a regulation of nervous system development; is a regulation of cell development
Regulates: regulates neurogenesis
Child terms with annotated genes: regulation of gliogenesis (9); negative regulation of neurogenesis (12); positive regulation of neurogenesis (36)
